Organism: Mus musculus
Source: miEAA, GO Annotations indirect mature

microRNAs (29):
mmu-let-7b-5p, mmu-miR-133a-3p, mmu-miR-136-5p, mmu-miR-143-3p, mmu-miR-149-5p, mmu-miR-15a-5p, mmu-miR-19b-3p, mmu-miR-1a-3p, mmu-miR-223-3p, mmu-miR-24-3p, mmu-miR-296-3p, mmu-miR-298-5p, mmu-miR-30e-5p, mmu-miR-324-3p, mmu-miR-340-5p, mmu-miR-342-3p, mmu-miR-344d-3p, mmu-miR-344e-3p, mmu-miR-34b-5p, mmu-miR-377-3p, mmu-miR-410-3p, mmu-miR-466d-5p, mmu-miR-466i-5p, mmu-miR-466k, mmu-miR-466l-3p,
mmu-miR-466l-5p, mmu-miR-541-5p, mmu-miR-758-3p, mmu-miR-7b-5p

microRNA set: insulin-like growth factor binding (GO:0005520)
